Organism: Schizosaccharomyces pombe
Source: PomBase single-locus phenotype annotations

Genes whose perturbation gives this phenotype (1):
- liz1 (plasma membrane pantothenate transmembrane transporter Liz1): liz1delta (deletion, Substance quantification) PMID:15075270

Phenotype: decreased pantothenate import
A cellular process phenotype observed in the vegetative growth phase of the life cycle in which the import of pantothenate into the cell occurs to a lower extent than normal.
Identifier: FYPO:0001738
Synonyms: decreased pantothenate import across plasma membrane; decreased pantothenate import during vegetative growth; decreased pantothenate import into cell; decreased pantothenate uptake; reduced pantothenate import
Parent terms: is a abnormal pantothenate import
